# regulation of vulval development (GO:0040028)

Organism: Caenorhabditis elegans
Source: WormEnrichr library GO Biological Process GeneRIF
Set type: genes linked to the term through PubMed papers that mention both

Genes (100):
acn-1, agef-1, air-1, arf-5, bar-1, cam-1, cdc-14, cdc-42, cdt-1, cdt-2, crp-1, cul-4, cwn-1, daf-16, daf-18, daf-19, ddb-1, efl-1, egl-13, egl-17, egl-20, egl-26, egl-43, egl-46, elt-1,
elt-6, eps-8, fbf-1, fbf-2, fos-1, gdi-1, glp-1, ham-3, hda-1, hlh-28, hlh-29, hlh-8, hpl-1, hpl-2, jun-1, lag-1, lag-2, let-23, let-418, let-653, let-7, lin-1, lin-11, lin-12, lin-13,
lin-14, lin-15A, lin-18, lin-26, lin-28, lin-3, lin-35, lin-39, lin-41, lin-42, lin-56, lin-61, lin-8, mat-3, met-1, met-2, mett-10, mig-32, mir-61, mls-1, mom-2, mrg-1, mys-2, ndk-1, nhr-25,
nhr-67, osm-11, peb-1, pst-1, pst-2, puf-8, riok-1, rom-1, rps-14, sel-2, sem-4, somi-1, sos-1, sptf-3, sumv-1, swsn-2.2, tra-1, ubc-18, unc-101, unc-37, vab-23, vav-1, vps-52, vrk-1, zmp-2
